# ESRRA

Organism: Homo sapiens
Source: miEAA, miRTarBase mature

microRNAs (8):
hsa-miR-125a-5p, hsa-miR-135a-5p, hsa-miR-137-3p, hsa-miR-155-5p, hsa-miR-30a-5p, hsa-miR-423-3p, hsa-miR-497-5p, hsa-miR-615-3p
